# MP_ABNORMAL_KIDNEY_EPITHELIAL_CELL_PRIMARY_CILIUM_MORPHOLOGY

Organism: Mus musculus
Source: MSigDB 2026.2.Mm, Mammalian Phenotype Ontology

any structural anomaly of the single non-motile cilium of a kidney epithelial cell that projects into the luminal space of the tubules and ducts where it is thought to act as a flow sensor

Members (24):
- Alms1 (ALMS1, centrosome and basal body associated)
- Arhgap35 (Rho GTPase activating protein 35)
- B9d1 (B9 protein domain 1)
- Bbs4 (Bardet-Biedl syndrome 4)
- Cc2d2a (coiled-coil and C2 domain containing 2A)
- Ccp110 (centriolar coiled coil protein 110)
- Cep290 (centrosomal protein 290)
- Cep55 (centrosomal protein 55)
- Cplane1 (ciliogenesis and planar polarity effector 1)
- Enkd1 (enkurin domain containing 1)
- Glis3 (GLIS family zinc finger 3)
- Ift88 (intraflagellar transport 88)
- Inpp5e (inositol polyphosphate-5-phosphatase E)
- Intu (inturned planar cell polarity protein)
- Mks1 (MKS transition zone complex subunit 1)
- Nek9 (NIMA (never in mitosis gene a)-related expressed kinase 9)
- Nphp1 (nephronophthisis 1 (juvenile) homolog (human))
- Nphp3 (nephronophthisis 3 (adolescent))
- Pkd1 (polycystin 1, transient receptor potential channel interacting)
- Pkhd1 (polycystic kidney and hepatic disease 1)
- Sdccag8 (serologically defined colon cancer antigen 8)
- Tmem216 (transmembrane protein 216)
- Tmem67 (transmembrane protein 67)
- Wwtr1 (WW domain containing transcription regulator 1)

Exact source: MP:0011065
